Phenotype: sensitive to hydroxyurea (part 4 of 4)
Species: Schizosaccharomyces pombe
Database: PomBase single-locus phenotype annotations
Description: A phenotype observed in the vegetative growth phase of the life cycle in which cells show increased sensitivity to hydroxyurea. Cells stop growing (and may die) at a concentration of hydroxyurea that allows wild type cells to grow.
Identifier: FYPO:0000088
Synonyms: hypersensitive to hydroxyurea; sensitive to HU; sensitive to hydroxyurea during vegetative growth
Parent terms: is a sensitive to DNA damaging agents

Genes whose perturbation gives this phenotype, continued:
- ckb2 (CK2 family regulatory subunit protein): ckb2delta (deletion, cell growth assay) PMID:37787768
- ade7: ade7delta (deletion, cell growth assay) PMID:37787768
- arp42: arp42delta (deletion, cell growth assay) PMID:37787768; arp42delta (deletion, cell growth assay) PMID:19264558; arp42delta (deletion, cell growth assay) PMID:26791325; 1 more
- mst2: mst2delta (deletion, cell growth assay) PMID:23697806
- SPOM_SPBC17A3.05C: SPBC17A3.05cdelta (deletion, cell growth assay) PMID:37787768
- tfs1: tfs1delta (deletion, cell growth assay) PMID:34984977
- cnp3: cnp3delta (deletion, cell growth assay) PMID:37787768
- tra1: tra1delta (deletion, cell growth assay) PMID:37787768; tra1delta (deletion, cell growth assay) PMID:21642955; tra1delta (deletion, cell growth assay) PMID:31748520; 4 more
- SPOM_SPBC1778.03C: SPBC1778.03cdelta (deletion, cell growth assay) PMID:23173672
- pck1: pck1delta (deletion, cell growth assay) PMID:23173672
- mug62: mug62delta (deletion, cell growth assay) PMID:23173672; mug62delta (deletion, cell growth assay) PMID:37787768
- snf5: snf5delta (deletion, cell growth assay) PMID:23173672; snf5delta (deletion, cell growth assay) PMID:23697806; snf5delta (deletion, cell growth assay) PMID:37787768; 1 more
- oac1: oac1delta (deletion, cell growth assay) PMID:23173672
- gmh4: gmh4delta (deletion, cell growth assay) PMID:23173672
- pex12: pex12delta (deletion, cell growth assay) PMID:37787768
- trx2: trx2delta (deletion, cell growth assay) PMID:37787768
- tah18: tah18delta (deletion, cell growth assay) PMID:37787768
- scd1: scd1delta (deletion, cell growth assay) PMID:23173672
- tho5: tho5delta (deletion, cell growth assay) PMID:37787768
- SPOM_SPAC694.02: SPAC694.02delta (deletion, cell growth assay) PMID:34984977; SPAC694.02delta (deletion, cell growth assay) PMID:37787768
- set5: set5delta (deletion, cell growth assay) PMID:19264558
- spt20: spt20delta (deletion, cell growth assay) PMID:23173672; spt20delta (deletion, cell growth assay) PMID:21642955; spt20-HITd (partial_amino_acid_deletion, Not assayed or wild type, cell growth assay) PMID:31748520; 2 more
- pli1: pli1delta (deletion, cell growth assay) PMID:26221037
- tlg2: tlg2delta (deletion, cell growth assay) PMID:37787768; tlg2delta (deletion, cell growth assay) PMID:23173672
- erg11: erg11-1 (amino_acid_mutation, Not assayed or wild type, cell growth assay) PMID:38188419; erg11-1 (amino_acid_mutation, Not assayed or wild type, cell growth assay) PMID:28893786
- pef1: pef1delta (deletion, cell growth assay) PMID:34984977; pef1delta (deletion, cell growth assay) PMID:37787768; pef1delta (deletion, cell growth assay) PMID:15821139
- ker1: ker1delta (deletion, cell growth assay) PMID:37787768
- med20: med20delta (deletion, cell growth assay) PMID:37787768
- vid27: vid27delta (deletion, cell growth assay) PMID:37787768; vid27delta (deletion, cell growth assay) PMID:23173672
- pfd5: pfd5delta (deletion, cell growth assay) PMID:37787768
- caa1: caa1delta (deletion, cell growth assay) PMID:37787768
- nop16 (ribosome biogenesis protein Nop16): nop16delta (deletion, cell growth assay) PMID:37787768
- sec65: sec65delta (deletion, cell growth assay) PMID:37787768; sec65delta (deletion, cell growth assay) PMID:23173672
- ngg1: ngg1delta (deletion, cell growth assay) PMID:37787768; ngg1delta (deletion, cell growth assay) PMID:19264558; ngg1delta (deletion, cell growth assay) PMID:26791325; 2 more
- pdi5: pdi5delta (deletion, cell growth assay) PMID:23173672
- kti12 (elongator complex-associated protein Kti2): kti12delta (deletion, cell growth assay) PMID:37787768
- fhl1: fhl1delta (deletion, cell growth assay) PMID:37787768
- atp12: atp12delta (deletion, cell growth assay) PMID:37787768
- pdp1: pdp1delta (deletion, cell growth assay) PMID:37787768
- mcs4: mcs4delta (deletion, cell growth assay) PMID:37787768
- apm3: apm3delta (deletion, cell growth assay) PMID:37787768
- nrl1: nrl1delta (deletion, cell growth assay) PMID:23697806; nrl1delta (deletion, cell growth assay) PMID:37787768
- cdc27: cdc27-D3 (partial_amino_acid_deletion, Not assayed or wild type, cell growth assay) PMID:15576681; cdc27-D1 (partial_amino_acid_deletion, Not assayed or wild type, cell growth assay) PMID:15576681; cdc27(1-362) (partial_amino_acid_deletion, Overexpression, cell growth assay) PMID:10698951; 3 more
- cys11: cys11delta (deletion, cell growth assay) PMID:37787768
- rga7: rga7delta (deletion, cell growth assay) PMID:37787768
- ada1: ada1delta (deletion, cell growth assay) PMID:26791325
- cwf16: cwf16delta (deletion, cell growth assay) PMID:37787768
- ura1: ura1delta (deletion, cell growth assay) PMID:37787768
- spn4: spn4delta (deletion, cell growth assay) PMID:37787768; spn4delta (deletion, cell growth assay) PMID:23173672
- atd1: atd1delta (deletion, cell growth assay) PMID:23173672
- zip1 (DNA-binding transcription factor Zip1): zip1delta (deletion, cell growth assay) PMID:37787768
- aal1: aal1+ (wild_type, Overexpression, cell growth assay) PMID:34984977
- yox1: yox1delta (deletion, cell growth assay) PMID:37787768
- aah3 (GPI-anchored glycosyl hydrolase family 13 protein): aah3delta (deletion, cell growth assay) PMID:23173672
- deg1: deg1delta (deletion, cell growth assay) PMID:37787768
- atp23: atp23delta (deletion, cell growth assay) PMID:37787768
- pmk1: pmk1delta (deletion, cell growth assay) PMID:37787768; pmk1delta (deletion, cell growth assay) PMID:15821139; pmk1delta (deletion, cell growth assay) PMID:19264558
- SPOM_SPBC16G5.07C: sto1delta (deletion, cell growth assay) PMID:23173672
- mep33 (translation machinery associated protein Mep33): mep33delta (deletion, cell growth assay) PMID:19264558; mep33delta (deletion, cell growth assay) PMID:37787768
- toe1: toe1delta (deletion, cell growth assay) PMID:37787768
- gto1: gto1delta (deletion, cell growth assay) PMID:37787768
- coy1: coy1delta (deletion, cell growth assay) PMID:23173672
- his2: his2delta (deletion, cell growth assay) PMID:37787768; his2delta (deletion, cell growth assay) PMID:23173672
- his5: his5delta (deletion, cell growth assay) PMID:37787768
- syt22: syt22delta (deletion, cell growth assay) PMID:23697806
- erp5: erp5delta (deletion, cell growth assay) PMID:37787768
- nod1 (protein Nod1): nod1delta (deletion, cell growth assay) PMID:23697806
- puf1: puf1delta (deletion, cell growth assay) PMID:37787768
- amo1: amo1delta (deletion, cell growth assay) PMID:37787768; amo1delta (deletion, cell growth assay) PMID:23697806
- mtl16: mtl16delta (deletion, cell growth assay) PMID:23173672
- mag2: mag2delta (deletion, cell growth assay) PMID:37787768
- rpm2: rpm2delta (deletion, cell growth assay) PMID:37787768
- bch1: bch1delta (deletion, cell growth assay) PMID:37787768
- och1: och1delta (deletion, cell growth assay) PMID:27168121
- atg12: atg12delta (deletion, cell growth assay) PMID:23173672
- mtx1: mtx1delta (deletion, cell growth assay) PMID:37787768
- sro7: sro7delta (deletion, cell growth assay) PMID:37787768; sro7delta (deletion, cell growth assay) PMID:23173672
- rho1: rho1delta (deletion, cell growth assay) PMID:24478458
- pus7: pus7delta (deletion, cell growth assay) PMID:37787768
- dri1: dri1delta (deletion, cell growth assay) PMID:34984977; dri1delta (deletion, cell growth assay) PMID:37787768
- SPOM_SPAC18G6.13: eas1delta (deletion, cell growth assay) PMID:23697806
- SPOM_SPAC227.17C: rea1delta (deletion, cell growth assay) PMID:34984977; rea1delta (deletion, cell growth assay) PMID:37787768
- ppk1: ppk1delta (deletion, cell growth assay) PMID:15821139; ppk1delta (deletion, cell growth assay) PMID:23173672
- maf1: maf1delta (deletion, cell growth assay) PMID:23173672
- mhf2: mhf2delta (deletion, cell growth assay) PMID:37787768; mhf2delta (deletion, cell growth assay) PMID:19264558; mhf2delta (deletion, cell growth assay) PMID:26791325
- meu22: meu22delta (deletion, cell growth assay) PMID:37787768
- cmk1: cmk1delta (deletion, cell growth assay) PMID:15821139
- dbl1: dbl1delta (deletion, cell growth assay) PMID:19264558; dbl1delta (deletion, cell growth assay) PMID:23628481
- spc19: spc19delta (deletion, cell growth assay) PMID:26791325
- imt3 (mannosyltransferase Imt3): imt3delta (deletion, cell growth assay) PMID:37787768
- vhc1: vhc1delta (deletion, cell growth assay) PMID:23697806
- cwf12: cwf12delta (deletion, cell growth assay) PMID:37787768
- alg14: alg14delta (deletion, cell growth assay) PMID:37787768
- ser2: ser2delta (deletion, cell growth assay) PMID:23697806
- sce3: sce3delta (deletion, cell growth assay) PMID:34984977; sce3delta (deletion, cell growth assay) PMID:23697806; sce3delta (deletion, cell growth assay) PMID:25375137
- gem1: gem1delta (deletion, cell growth assay) PMID:37787768
- mrf1: mrf1delta (deletion, cell growth assay) PMID:37787768
- SPOM_SPBC1861.05: SPBC1861.05delta (deletion, cell growth assay) PMID:37787768
- aim22: aim22delta (deletion, cell growth assay) PMID:37787768
- cnd3 (condensin complex non-SMC subunit Cnd3): cnd3-W717R (amino_acid_mutation, Not assayed or wild type, cell growth assay) PMID:25764183; cnd3-L126P (amino_acid_mutation, Not assayed or wild type, cell growth assay) PMID:25764183; cnd3-K627E (amino_acid_mutation, Not assayed or wild type, cell growth assay) PMID:25764183; 1 more
- gsf1 (protein gsf1): gsf1delta (deletion, cell growth assay) PMID:37787768; gsf1delta (deletion, cell growth assay) PMID:23311928
- trk1 (plasma membrane potassium ion transmembrane transporter Trk1): trk1delta (deletion, cell growth assay) PMID:23173672
- slx8 (SUMO-targeted ubiquitin-protein ligase E3 Slx8): slx8-29 (unknown, Not assayed or wild type, cell growth assay) PMID:41330900; slx8-29 (unknown, Not assayed or wild type, cell growth assay) PMID:27398807; slx8-29 (unknown, Not assayed or wild type, cell growth assay) PMID:26221037; 1 more
- oma1: oma1delta (deletion, cell growth assay) PMID:23173672
- rpl1801: rpl1801delta (deletion, cell growth assay) PMID:37787768
- coq5: coq5delta (deletion, cell growth assay) PMID:37787768
- upf1: upf1delta (deletion, cell growth assay) PMID:19264558; upf1delta (deletion, cell growth assay) PMID:23697806
- whi2: whi2delta (deletion, cell growth assay) PMID:37787768
- SPOM_SPNCRNA.900: SPNCRNA.900+ (wild_type, Overexpression, cell growth assay) PMID:34984977
- tea4 (tip elongation aberrant protein Tea4): tea4delta (deletion, cell growth assay) PMID:37787768
- efc25: efc25delta (deletion, cell growth assay) PMID:37787768
- pst2 (Clr6 histone deacetylase complex subunit Pst2): pst2delta (deletion, cell growth assay) PMID:23173672
- cds1: cds1-H81A (amino_acid_mutation, Not assayed or wild type, cell growth assay) PMID:15173168; cds1-T8A (amino_acid_mutation, Not assayed or wild type, cell growth assay) PMID:11313465; cds1-T328A (amino_acid_mutation, Not assayed or wild type, cell growth assay) PMID:16618806; 52 more
- atp4: atp4delta (deletion, cell growth assay) PMID:37787768
- mhf1: mhf1delta (deletion, cell growth assay) PMID:37787768; mhf1delta (deletion, cell growth assay) PMID:26791325; mhf1delta (deletion, cell growth assay) PMID:28977643
- vta1: vta1delta (deletion, cell growth assay) PMID:34984977
- mug8: mug8delta (deletion, cell growth assay) PMID:37787768
- pap1: pap1delta (deletion, competitive growth assay) PMID:20537132
- lem2: lem2delta (deletion, cell growth assay) PMID:37787768; lem2delta (deletion, competitive growth assay) PMID:20537132; lem2delta (deletion, cell growth assay) PMID:23697806; 2 more
- cox17: cox17delta (deletion, cell growth assay) PMID:37787768
- nse6: nse6delta (deletion, cell growth assay) PMID:19264558; nse6delta (deletion, competitive growth assay) PMID:20537132; nse6delta (deletion, cell growth assay) PMID:23697806; 1 more
- ccs1: ccs1delta (deletion, cell growth assay) PMID:37787768
- saf5: saf5delta (deletion, cell growth assay) PMID:37787768
- cid12: cid12delta (deletion, cell growth assay) PMID:23697806
- nup132: nup132delta (deletion, cell growth assay) PMID:37787768; nup132delta (deletion, cell growth assay) PMID:23697806; nup132delta (deletion, cell growth assay) PMID:24637836; 2 more
- ulp2: ulp2delta (deletion, cell growth assay) PMID:23173672; ulp2delta (deletion, cell growth assay) PMID:27398807; ulp2delta (deletion, cell growth assay) PMID:24818994; 1 more
- apl4: apl4delta (deletion, cell growth assay) PMID:37787768
- wbp4: wbp4delta (deletion, cell growth assay) PMID:37787768
- rnh201: rnh201delta (deletion, cell growth assay) PMID:37787768; rnh201delta (deletion, cell growth assay) PMID:29622660
- ado1: ado1delta (deletion, cell growth assay) PMID:23173672
- mfr1 (ubiquitin ligase Mfr1): mfr1delta (deletion, cell growth assay) PMID:37787768
- ifh1: crf1delta (deletion, cell growth assay) PMID:37787768
- SPOM_SPAC1B1.02C: SPAC1B1.02cdelta (deletion, cell growth assay) PMID:37787768
- get2: get2delta (deletion, cell growth assay) PMID:23697806
- ccr4: ccr4delta (deletion, cell growth assay) PMID:23697806; ccr4delta (deletion, cell growth assay) PMID:26791325
- coq6: coq6delta (deletion, cell growth assay) PMID:37787768
- rpl1603: rpl1603delta (deletion, cell growth assay) PMID:23173672
- ofd1: ofd1delta (deletion, cell growth assay) PMID:37787768
- ctr6: ctr6delta (deletion, cell growth assay) PMID:37787768
- hsp16: hsp16delta (deletion, cell growth assay) PMID:23173672
- mus7 (DNA repair protein Mus7/Mms22): mus7delta (deletion, cell growth assay) PMID:37787768; mus7delta (deletion, cell growth assay) PMID:19264558; mus7delta (deletion, cell growth assay) PMID:19819763; 1 more
- vps17: vps17delta (deletion, cell growth assay) PMID:37787768; vps17delta (deletion, cell growth assay) PMID:23697806
- mrs3: mrs3delta (deletion, cell growth assay) PMID:37787768; mrs3delta (deletion, cell growth assay) PMID:23173672
- usp102: usp102delta (deletion, cell growth assay) PMID:37787768
- wee1: wee1delta (deletion, cell growth assay) PMID:15821139; wee1delta (deletion, cell growth assay) PMID:23697806; wee1delta (deletion, cell growth assay) PMID:26131711
- alg9: alg9delta (deletion, cell growth assay) PMID:37787768
- rox3 (mediator complex subunit Med19): rox3delta (deletion, cell growth assay) PMID:23697806
- ppx1: ppx1delta (deletion, cell growth assay) PMID:26791325
- dsc1: dsc1delta (deletion, cell growth assay) PMID:37787768
- SPOM_SPNCRNA.335: SPNCRNA.335+ (wild_type, Overexpression, cell growth assay) PMID:34984977
- rps401: rps401delta (deletion, cell growth assay) PMID:37787768
- nse3: nse3-1 (unknown, Not assayed or wild type, cell growth assay) PMID:15331764; nse3-1 (unknown, Not assayed or wild type, cell growth assay) PMID:25002536; nse3-Y264A,L265A (amino_acid_mutation, Not assayed or wild type, cell growth assay) PMID:21364888; 3 more
- pet117 (Pet117 cytochrome c oxidase assemby protein): pet117delta (deletion, cell growth assay) PMID:37787768
- mag1: mag1delta (deletion, cell growth assay) PMID:23173672
- pdp2: pdp2delta (deletion, cell growth assay) PMID:37787768
- erf4: erf4delta (deletion, cell growth assay) PMID:23173672
- rxt2: rxt2delta (deletion, cell growth assay) PMID:37787768
- SPOM_SPNCRNA.352 (ncRNA): SPNCRNA.352+ (wild_type, Overexpression, cell growth assay) PMID:34984977
- cut14: cut14-L617P (amino_acid_mutation, Not assayed or wild type, cell growth assay) PMID:30914423; cut14-Y1 (amino_acid_mutation, Not assayed or wild type, cell growth assay) PMID:22645654
- ulp1: ulp1delta (deletion, cell growth assay) PMID:38917328
- sut1 (plasma membrane sucrose/maltose:proton symporter Sut1): sut1delta (deletion, cell growth assay) PMID:23173672
- spa1: spa1delta (deletion, cell growth assay) PMID:23173672
- sua1: sua1delta (deletion, cell growth assay) PMID:37787768
- rpl2001: rpl2001delta (deletion, cell growth assay) PMID:37787768
- puf4 (RNA-binding protein): puf4delta (deletion, cell growth assay) PMID:37787768; puf4delta (deletion, cell growth assay) PMID:25375137
- hht2: hht2-K9R,K18R (amino_acid_mutation, Not assayed or wild type, cell growth assay) PMID:31260531; hht2-K18R (amino_acid_mutation, Not assayed or wild type, cell growth assay) PMID:31260531; hht2-K9R (amino_acid_mutation, Not assayed or wild type, cell growth assay) PMID:31260531
- pho2: pho2delta (deletion, cell growth assay) PMID:37787768
- rhp23: rhp23delta (deletion, cell growth assay) PMID:37787768
- mpf2: mpf2delta (deletion, cell growth assay) PMID:23173672
- sec72: sec72delta (deletion, cell growth assay) PMID:37787768
- elp6: elp6delta (deletion, cell growth assay) PMID:34984977
- dbl6: dbl6delta (deletion, cell growth assay) PMID:23173672
- vps24: vps24delta (deletion, cell growth assay) PMID:23697806
- git5: git5delta (deletion, cell growth assay) PMID:26791325
- mrm2: mrm2delta (deletion, cell growth assay) PMID:23697806
- dcc1: dcc1delta (deletion, cell growth assay) PMID:23697806
- fab1: fab1delta (deletion, cell growth assay) PMID:37787768
- mug157: mug157delta (deletion, cell growth assay) PMID:23173672
- cum1 (protein cum1): cum1delta (deletion, cell growth assay) PMID:37787768
- fkh2: fkh2delta (deletion, cell growth assay) PMID:37787768
- cbp1 (ARS-binding protein Cbp1): cbp1delta (deletion, cell growth assay) PMID:25795664
- aat1: aat1delta (deletion, cell growth assay) PMID:40402811
- lub1: lub1delta (deletion, cell growth assay) PMID:37787768
- ltc1: ltc1delta (deletion, cell growth assay) PMID:23173672
- pfh1: pfh1-R20 (nucleotide_mutation, Not assayed or wild type, cell growth assay) PMID:12409464; pfh1-mt* (fusion_or_chimera, Ectopic, cell growth assay) PMID:18725402; pfh1-R23 (nucleotide_mutation, Not assayed or wild type, cell growth assay) PMID:12409464
- elg1: elg1delta (deletion, cell growth assay) PMID:37787768
- rhn1: rhn1delta (deletion, cell growth assay) PMID:37787768
- lsm1: lsm1delta (deletion, cell growth assay) PMID:37787768; lsm1delta (deletion, cell growth assay) PMID:25552606
- csr103: csr103delta (deletion, cell growth assay) PMID:23173672
- rad55: rad55delta (deletion, cell growth assay) PMID:37787768; rad55delta (deletion, cell growth assay) PMID:23173672; rad55delta (deletion, cell growth assay) PMID:23697806; 1 more
- msy2: msy2delta (deletion, cell growth assay) PMID:23173672
- mde4: mde4delta (deletion, cell growth assay) PMID:37787768; mde4delta (deletion, cell growth assay) PMID:23697806
- nht1: nht1delta (deletion, cell growth assay) PMID:23697806
- pab2 (poly(A)-binding protein Pab2): pab2delta (deletion, cell growth assay) PMID:37787768; pab2delta (deletion, cell growth assay) PMID:25375137
- ctf18: ctf18delta (deletion, cell growth assay) PMID:37787768; ctf18delta (deletion, cell growth assay) PMID:23173672; ctf18delta (deletion, cell growth assay) PMID:23697806; 3 more
- rgs1: rgs1delta (deletion, cell growth assay) PMID:23697806
- pht1: pht1delta (deletion, cell growth assay) PMID:34984977; pht1delta (deletion, cell growth assay) PMID:23173672; pht1delta (deletion, cell growth assay) PMID:37787768
- cwf29: cwf29delta (deletion, cell growth assay) PMID:37787768
- SPOM_SPBP19A11.02C: SPBP19A11.02cdelta (deletion, cell growth assay) PMID:23173672
- trm9: trm9delta (deletion, cell growth assay) PMID:23173672
- htb1: htb1-G52D (amino_acid_mutation, Not assayed or wild type, cell growth assay) PMID:40402811; htb1-E112Q (amino_acid_mutation, Not assayed or wild type, cell growth assay) PMID:38718864; htb1-E112K (amino_acid_mutation, Not assayed or wild type, cell growth assay) PMID:38718864; 9 more
- dhm2: dhm2delta (deletion, cell growth assay) PMID:37787768
- ahk1: ahk1delta (deletion, cell growth assay) PMID:37787768
- rpm1: rpm1delta (deletion, cell growth assay) PMID:37787768
- jac1: jac1delta (deletion, cell growth assay) PMID:37787768
- int6 (translation initiation factor): int6delta (deletion, cell growth assay) PMID:34984977; int6delta (deletion, cell growth assay) PMID:37787768
- jmj1: jmj1delta (deletion, cell growth assay) PMID:19264558
- tor1: tor1-AA (amino_acid_mutation, Not assayed or wild type, cell growth assay) PMID:34686329; tor1delta (deletion, cell growth assay) PMID:34984977; tor1delta (deletion, cell growth assay) PMID:37787768; 3 more
- fsf1: fsf1delta (deletion, cell growth assay) PMID:37787768
- rhp6: rhp6-788 (unknown, Not assayed or wild type, cell growth assay) PMID:10224243
- ibp1: ibp1+ (wild_type, Overexpression, cell growth assay) PMID:14508607
- prl51: prl51delta (deletion, cell growth assay) PMID:34984977
- abo1: abo1delta (deletion, cell growth assay) PMID:37787768; abo1delta (deletion, cell growth assay) PMID:26791325
- dom34: dom34delta (deletion, cell growth assay) PMID:37787768
- yme1: yme1delta (deletion, cell growth assay) PMID:37787768
- brl2: brl2delta (deletion, cell growth assay) PMID:37787768
- ilv5: ilv5delta (deletion, cell growth assay) PMID:37787768
- css1: css1delta (deletion, cell growth assay) PMID:37787768
- ght8: ght8delta (deletion, cell growth assay) PMID:37787768
- SPOM_SPAC27E2.01: SPAC27E2.01delta (deletion, cell growth assay) PMID:37787768
- sen1: sen1delta (deletion, cell growth assay) PMID:37787768; sen1delta (deletion, cell growth assay) PMID:23173672
- prs5 (ribose-phosphate pyrophosphokinase Prs5): prs5delta (deletion, cell growth assay) PMID:23173672
- sgf29: sgf29delta (deletion, cell growth assay) PMID:19264558; sgf29delta (deletion, cell growth assay) PMID:37787768; sgf29delta (deletion, cell growth assay) PMID:21642955; 1 more
- adg2: adg2delta (deletion, cell growth assay) PMID:23173672
- dsc2: dsc2delta (deletion, cell growth assay) PMID:37787768
- spc34: spc34delta (deletion, cell growth assay) PMID:37787768; spc34delta (deletion, cell growth assay) PMID:23697806
- isp6: isp6delta (deletion, cell growth assay) PMID:23173672
- lkh1: lkh1delta (deletion, cell growth assay) PMID:15821139
- adh4: adh4delta (deletion, cell growth assay) PMID:23173672
- gpa2: gpa2delta (deletion, cell growth assay) PMID:37787768
- ade8: ade8delta (deletion, cell growth assay) PMID:37787768
- she9: she9delta (deletion, cell growth assay) PMID:23173672
- trm8: trm8delta (deletion, cell growth assay) PMID:23173672; trm8delta (deletion, cell growth assay) PMID:23697806
- hip3 (histone chaperone Hip3): hip3delta (deletion, cell growth assay) PMID:37787768
- omh6: omh6delta (deletion, cell growth assay) PMID:37787768
- mnh1: mnh1delta (deletion, cell growth assay) PMID:23173672; mnh1delta (deletion, cell growth assay) PMID:23697806
- rex2: rex2delta (deletion, cell growth assay) PMID:23173672
- rec7 (meiotic recombination protein Rec7): rec7delta (deletion, cell growth assay) PMID:23173672
- agn1 (cell wall glucan endo-1,3-alpha-glucosidase Agn1): agn1delta (deletion, cell growth assay) PMID:37787768
- kin1: kin1delta (deletion, cell growth assay) PMID:37787768; kin1delta (deletion, cell growth assay) PMID:15821139
- ani1: ani1delta (deletion, cell growth assay) PMID:37787768; ani1delta (deletion, cell growth assay) PMID:23173672
- apn2: apn2delta (deletion, cell growth assay) PMID:37787768
- rps2802: rps2802delta (deletion, cell growth assay) PMID:37787768
- cid1: cid1delta (deletion, cell growth assay) PMID:23173672
- ubc12: ubc12delta (deletion, cell growth assay) PMID:37787768
- odr1: odr1delta (deletion, cell growth assay) PMID:23173672
- SPOM_SPAC869.04: SPAC869.04delta (deletion, cell growth assay) PMID:23173672
- pan1: pan1delta (deletion, cell growth assay) PMID:37787768
- new20: new20delta (deletion, cell growth assay) PMID:37787768
- are2: are2delta (deletion, cell growth assay) PMID:37787768
- mub1: mub1delta (deletion, cell growth assay) PMID:37787768
- cqd1: cqd1delta (deletion, cell growth assay) PMID:23697806
- sdg1: sdg1delta (deletion, cell growth assay) PMID:37787768
- fml1: fml1delta (deletion, cell growth assay) PMID:37787768; fml1delta (deletion, cell growth assay) PMID:19264558
- SPOM_SPAC11E3.12: SPAC11E3.12delta (deletion, cell growth assay) PMID:34984977
- sno1: sno1delta (deletion, cell growth assay) PMID:37787768; sno1delta (deletion, cell growth assay) PMID:19264558; sno1delta (deletion, cell growth assay) PMID:23697806
- SPOM_SPAC824.09C: age1delta (deletion, cell growth assay) PMID:23173672; age1delta (deletion, cell growth assay) PMID:37787768
- cul3: cul3delta (deletion, cell growth assay) PMID:23173672; cul3delta (deletion, cell growth assay) PMID:9990507
- vps25: vps25delta (deletion, cell growth assay) PMID:37787768; vps25delta (deletion, cell growth assay) PMID:23173672
- ric1: ric1delta (deletion, cell growth assay) PMID:37787768; ric1delta (deletion, cell growth assay) PMID:23703609
- hus5: ubc9-F24S (amino_acid_mutation, Not assayed or wild type, cell growth assay) PMID:21444718; ubc9-K14E (amino_acid_mutation, Not assayed or wild type, cell growth assay) PMID:21444718; hus5.17 (nucleotide_mutation, Not assayed or wild type, cell growth assay) PMID:1427071; 5 more
- ash2: ash2delta (deletion, cell growth assay) PMID:37787768; ash2delta (deletion, cell growth assay) PMID:23173672
- rtt109 (histone lysine acetyltransferase Rtt109): rtt109delta (deletion, cell growth assay) PMID:37787768; rtt109delta (deletion, cell growth assay) PMID:23697806; rtt109delta (deletion, cell growth assay) PMID:39878217
- sib3: sib3delta (deletion, cell growth assay) PMID:37787768
- hhp2: hhp2-K41R (amino_acid_mutation, Not assayed or wild type, cell growth assay) PMID:39387272; hhp2delta (deletion, cell growth assay) PMID:37787768; hhp2delta (deletion, cell growth assay) PMID:15821139; 2 more
- tdh1: tdh1delta (deletion, cell growth assay) PMID:37787768
- met10: met10delta (deletion, cell growth assay) PMID:37787768
- myp2: myp2delta (deletion, cell growth assay) PMID:37787768; myp2delta (deletion, cell growth assay) PMID:23173672
- sei1: sei1delta (deletion, cell growth assay) PMID:37787768; sei1delta (deletion, cell growth assay) PMID:23173672
- mso1: mso1delta (deletion, cell growth assay) PMID:37787768
- cif1: cif1delta (deletion, cell growth assay) PMID:23173672
- SPOM_SPCPB1C11.03: SPCPB1C11.03delta (deletion, cell growth assay) PMID:23173672
- zrt1: zrt1delta (deletion, cell growth assay) PMID:37787768
- sea2: sea2delta (deletion, cell growth assay) PMID:23173672
- SPOM_SPNCRNA.941: SPNCRNA.236delta145-922 (partial_nucleotide_deletion, cell growth assay) PMID:34984977
- mtf2: mtf2delta (deletion, cell growth assay) PMID:37787768
- hel2: rqt1delta (deletion, cell growth assay) PMID:37787768
- ubp14: ubp14delta (deletion, cell growth assay) PMID:37787768
- cfr1: cfr1delta (deletion, cell growth assay) PMID:37787768
- bqt3: bqt3delta (deletion, cell growth assay) PMID:37787768
- dph2: dph2delta (deletion, cell growth assay) PMID:26791325; dph2delta (deletion, cell growth assay) PMID:37787768
- SPOM_SPBC19C2.10: SPBC19C2.10delta (deletion, cell growth assay) PMID:23173672
- leu2: leu2delta (deletion, cell growth assay) PMID:37787768
- tma22: tma22delta (deletion, cell growth assay) PMID:23697806; tma22delta (deletion, cell growth assay) PMID:37787768
- SPOM_SPBC1105.13C: SPBC1105.13cdelta (deletion, cell growth assay) PMID:23173672
- rbd2 (rhomboid protease Rbd2): rbd2delta (deletion, cell growth assay) PMID:37787768
- rps2302: rps2302delta (deletion, cell growth assay) PMID:37787768
- uri1: uri1delta (deletion, cell growth assay) PMID:37787768
- cay1: cay1delta (deletion, cell growth assay) PMID:37787768; cay1delta (deletion, cell growth assay) PMID:23173672; cay1delta (deletion, cell growth assay) PMID:26791325
- dbp7: dbp7delta (deletion, cell growth assay) PMID:37787768
- air1: air1delta (deletion, cell growth assay) PMID:37787768
- dcr1 (dicer): dcr1delta (deletion, cell growth assay) PMID:37787768
- ies2: ies2delta (deletion, cell growth assay) PMID:19933844
- pas4: pas4delta (deletion, competitive growth assay) PMID:20537132
- pre9: pre9delta (deletion, cell growth assay) PMID:37787768
- SPOM_SPAC1B3.08: SPAC1B3.08delta (deletion, cell growth assay) PMID:23173672
- mrpl50: mrpl50delta (deletion, cell growth assay) PMID:37787768
- sec67: sec67delta (deletion, cell growth assay) PMID:37787768
- rgp1: rgp1delta (deletion, cell growth assay) PMID:37787768; rgp1delta (deletion, cell growth assay) PMID:19264558; rgp1delta (deletion, cell growth assay) PMID:23173672; 1 more
- moe1: moe1delta (deletion, cell growth assay) PMID:34984977
- mms1: mms1delta (deletion, cell growth assay) PMID:37787768; mms1delta (deletion, cell growth assay) PMID:19264558; mms1delta (deletion, cell growth assay) PMID:26791325; 1 more
- atg24: atg24delta (deletion, cell growth assay) PMID:37787768; atg24delta (deletion, cell growth assay) PMID:23697806
- rqt4: rqt4delta (deletion, cell growth assay) PMID:37787768
- cho1: cho1delta (deletion, cell growth assay) PMID:37787768
- ebp1 (protein Ebp1): ebp1delta (deletion, cell growth assay) PMID:23173672; ebp1delta (deletion, cell growth assay) PMID:23697806
- cwf21: cwf21delta (deletion, competitive growth assay) PMID:20537132
- dph4: dph4delta (deletion, cell growth assay) PMID:23697806
- ubp9: ubp9delta (deletion, cell growth assay) PMID:26412298
- vph2: vph2delta (deletion, cell growth assay) PMID:26791325
- rok1: rok1delta (deletion, cell growth assay) PMID:37787768
- pcc1: pcc1delta (deletion, cell growth assay) PMID:37787768
- bot1: bot1delta (deletion, cell growth assay) PMID:34984977; bot1delta (deletion, cell growth assay) PMID:37787768
